regulation of triglyceride biosynthetic process (GO:0010866)
Drosophila melanogaster, FlyEnrichr library GO Biological Process GeneRIF

Set type: genes linked to the term through PubMed papers that mention both

Genes (10):
trbl, Hsp83, Cds, Mondo, p38a, for, 192347, tra2, Tmem18, Akt
